# KLF13 (KLF transcription factor 13)

Organism: Homo sapiens
Source: ChEA3 tissue library, retina
Content: genes co-expressed with the factor in samples of this tissue

Co-expressed genes (300):
H1-0, VANGL2, OLIG2, GPR173, PLCG1, TRO, SHD, GOLGA2P7, YPEL1, AMER1, SBK1, CPXM1, ARK2C, JMJD7-PLA2G4B, INSM1, MTMR4, MEX3A, RTL5, RND2, CHRNB4, NOVA2, PBX2, CACNG4, DNMT3B, NPR2,
PLP1, PI4KAP2, PRRT2, GSTA4, CXCR4, NYNRIN, ZSCAN2, SH2D7, TMEM121B, EIF3L, LPAR2, ABCD4, MAGED4, NINL, LUC7L, CDH20, MAGED4B, DCAF7, NUDT11, MARCKSL1, USP43, FBN3, MUM1, HDAC6, ZKSCAN2,
DCX, ZNF266, ZBTB5, TMSB15A, MKS1, SMARCE1, LYSMD4, MSL1, ZNF711, SLC7A3, ZNF532, CASC3, RPAIN, RRP7BP, IPO5P1, NCAN, MBTD1, CDK5RAP3, ZNF521, PARP6, WDR82, ZNF232, RCOR2, SEPTIN3, HIC2,
ZIC3, CTPS2, CIB4, FNBP1L, SYNGAP1, RBM4B, CBX2, STX16-NPEPL1, CBFA2T2, ADAMTS18, ATAT1, ING4, CDK5R1, SRSF5, RIMS3, TP53BP1, ISLR2, SEZ6L, CENPVL1, RP11-141O19.1, HNRNPA1, ZNF133, SLC35E2B, PATZ1, TP53I11,
NES, CD24, DLL4, PJA1, GOLGA2P10, ZNF627, SETDB1, ZFP90, ZIC2, MACROH2A2, POU2F2, ZNF821, ELAVL3, HRC, RBM5, CTNND2, CRABP1, RIMKLB, ZNF423, SYT4, ZCCHC12, TUBA1A, EPX, LRRN3, NECAB2,
PHC1, CENPV, PIK3C2B, ZNF22, DPY19L3, RTL6, TMTC4, RBMX, PCDH19, ZNF558, MAGEA8, LMBR1L, GDPD2, PLPPR3, TMSB15B, WASH5P, STMN4, WDR48, POGZ, ULK2, ZIK1, CBLN2, EFS, TSTD2, ST8SIA2,
ADAM11, ASXL3, RPS3A, DTX4, NHLH1, PABPN1, NALF2, SS18L1, ARHGAP33, TEX14BP, DNAI2, C14orf132, AIF1L, FCHO1, BCL7A, RAB2B, TMEM198B, PAGR1, CTD-2224J9.8, TSPYL4, TFDP2, FXYD6, MYO15B, RNF44, HMGN2P15,
DACH2, KCNQ2, WDR19, DLG3, RPS11, TGIF2, WSB1, ZNF397, NIPSNAP1, SMARCD1, CLUHP3, WDR6, ZNF528, DACH1, CDK3, MSANTD3-TMEFF1, SLC25A29, KLHL14, GRK3, ZNF211, DNALI1, TMEM132E, KDM2A, PREX1, HMGB3,
SVBP, NXF4, DCTN4, RAF1, DAAM1, GOLGA6L9, LUC7L3, ARMCX4, KLHL7, MTCL2, CELF5, ACIN1, CADM3, NNAT, NAA40, ZNF154, MKRN1, TCF12, PIP4K2B, RALGDS, NKAIN1, TLE6, IST1, ZNF776, STMN1,
TMTC2, RP11-242D8.3, CFDP1, MED28, RPL4, GTF2IP1, ZNF618, NXF2B, ZSWIM5, UBTD2, IP6K2, GREB1L, TTC28, RP11-437B10.1, NARF, BCL9, NELL2, PSD2, SUSD2, OSGEP, FOXN4, RNF5, LGI4, SHISA7, CUX2,
MT-CO3, CES5AP1, ABAT, ZHX2, MLLT11, ARHGEF7, GFOD3P, RP5-981L23.2, PNN, PTPRO, ARGLU1, RHBDL3, CERK, CD200, SUGP2, ZSCAN29, TMEM260, KCTD15, STMN2, RALGAPA2, KIRREL2, AC108448.2, TCEAL7, SOX2, INTS3,
STRIP1, TRIM67, CTB-167G5.7, FNDC5, EFNB3, TBC1D26, KDM3A, ANKZF1, MATCAP1, SETD5, TMEM169, ALPK3, GABPB1, AGPAT4, DNAJB5, CCDC188, PAN2, ROBO2, NBPF12, SHF, ZFTA, ZNF512, TEKT1, HSBP1, CIMIP1
